Gene set: agtr1
Species: Homo sapiens
Database: Harmonizome dataset GeneRIF Biological Term Annotations
Description: angiotensin II receptor, type 1. Angiotensin II is a potent vasopressor hormone and a primary regulator of aldosterone secretion. It is an important effector controlling blood pressure and volume in the cardiovascular system. It acts through at least two types of receptors. This gene encodes the type 1 receptor which is thought to mediate the major cardiovascular effects of angiotensin II. This gene may play a role in the generation of reperfusion arrhythmias following restoration of blood flow to ischemic or infarcted myocardium. It was previously thought that a related gene, denoted as AGTR1B, existed; however, it is now believed that there is only one type 1 receptor gene in humans. Multiple alternatively spliced transcript variants have been reported for this gene. [provided by RefSeq, Jul 2012] (NCBI Entrez Gene Database, 185)
Set type: biological term
Association: gene-biological term associations from literature-supported statements describing functions of genes
Measurement: association by literature curation

Genes (15):
ACACB, ACE, ACE2, ADD1, AGT, AGTR1, AGTR2, BMP6, CD74, CRP, CYP11B2, CYP1A1, GCLC, MIR155HG, NOS3
